microRNA: mmu-miR-1981-3p
Species: Mus musculus
Database: DIANA-TarBase v9

Targets supported by HITS-CLIP (12):
Iqgap1, Macf1, Zmiz1, Slc4a7, Cdc27, Usp7, Glg1, Denr, Azin1, Ahnak, Marf1, Iqgap2
